GO term: germ cell development
Species: Xenopus tropicalis
Database: Gene Ontology annotations
Description: The process whose specific outcome is the progression of an immature germ cell over time, from its formation to the mature structure (gamete). A germ cell is any reproductive cell in a multicellular organism.
Identifier: GO:0007281
Synonyms: germ-cell development
Parent terms: is a developmental process involved in reproduction; is a cellular process involved in reproduction in multicellular organism; is a cell development; part of gamete generation
Child terms with annotated genes: spermatid development (29); germ-line stem cell division (1); oogenesis (22); oocyte development (12)
Aspect: biological process
Evidence codes: IBA biological aspect of ancestor; IEA electronic annotation; ISS sequence or structural similarity

Genes annotated directly (3):
- dazl (deleted in azoospermia-like): acts upstream of or within, ISS
- stau1 (staufen double-stranded RNA binding protein 1): involved in, IBA
- ddx4 (DEAD-box helicase 4): involved in, IBA

Genes annotated directly: acts upstream of or within, IEA (4):
tdrd5, piwil1, dnd1, gmcl1

Further genes annotated to more specific terms (49):
abhd2, adgb, agfg1, armc2, cfap157, cfap206, cfap43, cfap44, cfap47, cfap61, cfap65, dcaf13, dnah12, drc7, fndc3a, iqcg, LOC101733112, mei4, nanos1, nanos2, nanos3, nme5, pld6, pum1, rfx2,
ropn1l, rsph1, sec23ip, six6os1, spef2, stra8, sycp3, tdrd1, tdrd12, tdrd6, tdrd7, tdrkh, tpgs1, trip13, ttc12, ttll1, ttll5, yif1b, zar1, zar1l, zar1l2, zglp1, zp3, zp3.2
